Organism: Homo sapiens
Source: MSigDB 2026.2.Hs, GO biological process

Members (45):
- BTRC (beta-transducin repeat containing E3 ubiquitin protein ligase)
- CBL (Cbl proto-oncogene)
- CBLB (Cbl proto-oncogene B)
- CD160 (CD160 molecule)
- CD22 (CD22 molecule)
- CD274 (CD274 molecule)
- CD300A (CD300a molecule)
- CD5 (CD5 molecule)
- CD72 (CD72 molecule)
- CEACAM1 (CEA cell adhesion molecule 1)
- CSK (C-terminal Src kinase)
- CTLA4 (cytotoxic T-lymphocyte associated protein 4)
- DGKZ (diacylglycerol kinase zeta)
- DUSP22 (dual specificity phosphatase 22)
- DUSP3 (dual specificity phosphatase 3)
- EZR (ezrin)
- FCGR2B (Fc gamma receptor IIb)
- FCRL3 (Fc receptor like 3)
- FGL1 (fibrinogen like 1)
- FYN (FYN proto-oncogene, Src family tyrosine kinase)
- GBP1 (guanylate binding protein 1)
- GPS2 (G protein pathway suppressor 2)
- ITPRIPL1 (ITPRIP like 1)
- LAG3 (lymphocyte activating 3)
- LAPTM5 (lysosomal protein transmembrane 5)
- LGALS3 (galectin 3)
- LILRB4 (leukocyte immunoglobulin like receptor B4)
- LPXN (leupaxin)
- LYN (LYN proto-oncogene, Src family tyrosine kinase)
- MIR34A (microRNA 34a)
- NCK1 (NCK adaptor protein 1)
- PDCD1 (programmed cell death 1)
- PDCD1LG2 (programmed cell death 1 ligand 2)
- PHPT1 (phosphohistidine phosphatase 1)
- PRNP (prion protein (Kanno blood group))
- PTPN11 (protein tyrosine phosphatase non-receptor type 11)
- PTPN2 (protein tyrosine phosphatase non-receptor type 2)
- PTPN22 (protein tyrosine phosphatase non-receptor type 22)
- PTPN6 (protein tyrosine phosphatase non-receptor type 6)
- PTPRJ (protein tyrosine phosphatase receptor type J)
- PVRIG (PVR related immunoglobulin domain containing)
- SH2D1A (SH2 domain containing 1A)
- SLA2 (Src like adaptor 2)
- THY1 (Thy-1 cell surface antigen)
- UBASH3A (ubiquitin associated and SH3 domain containing A)

Gene set: GOBP_NEGATIVE_REGULATION_OF_ANTIGEN_RECEPTOR_MEDIATED_SIGNALING_PATHWAY
negative regulation of antigen receptor-mediated signaling pathway
Exact source: GO:0050858
